GO term: regulation of plasma membrane sterol distribution
Species: Aspergillus nidulans FGSC A4
Database: Gene Ontology annotations
Description: Any process that modulates the proportions or spatial arrangement of sterols in the plasma membrane.
Identifier: GO:0097036
Parent terms: is a plasma membrane organization; is a regulation of membrane lipid distribution
Aspect: biological process
Evidence codes: IEA electronic annotation

Genes annotated directly (1):
- ANIA_05868 (sterol homeostasis protein ARV1): involved in, IEA
